Transcription factor: FOXM1 (forkhead box M1)
Species: Homo sapiens
Database: ChEA3 tissue library, colon
Content: genes co-expressed with the factor in samples of this tissue

Co-expressed genes (300):
TPX2, CDCA5, GTSE1, CKAP2L, TUBA1B, CDCA8, TEAD4, TFDP1, CENPO, CCT7, PLK1, KIFC1, DHX33, MCM7, TYMS, SIGMAR1, SSRP1, AURKB, RAD54L, KPNA2, KIF4A, PHF19, CDC20, ESPL1, PA2G4,
SHCBP1, NOP2, EIF5A, CKS2, PAICS, TCOF1, CAD, EFTUD2, GEMIN4, KIF18B, USP5, INCENP, PIMREG, MYBL2, PFAS, DDIAS, SNRPB, WDR5, CDK4, TACC3, STIP1, RNASEH2A, NCAPH, CEP55, SUV39H1,
PPM1G, KIF2C, NCAPD2, NUP188, FANCG, ATIC, PPP5C, EIF4G1, MCM2, ARHGAP11A, POLE3, PRC1, BIRC5, ENTR1, CCT5, FTSJ1, MCM4, TUBB, SKA3, AURKA, TUBG1, ATAD3A, DNMT1, TRIP13, KHSRP,
QSOX2, MCM6, RAD23B, POLD1, BUB1, NASP, KIF20A, FEN1, NCAPG2, RPA1, PNO1, TRAP1, IPO4, PSMD11, E2F1, TOMM40, SLC4A2, FARSA, CCT4, NUSAP1, NAT10, PIGW, RAN, TIMELESS, CENPA,
MRTO4, CDC6, ORC1, HPRT1, PTBP1, IRAK1, NCAPG, TOMM34, YWHAQ, ELAVL1, WDR62, UHRF1, PRMT1, MAD2L1, GANAB, CDK2, PRPF8, RANGAP1, RUMY4, CCNB1, UTP4, GTF3C4, CCNA2, CSE1L, SMPD4,
KNSTRN, CKAP2, SMC1A, CHAF1A, NUCLEOLIN, PKN3, NME1, NONO, MRGBP, KIF23, RRM1, SENP3, PPP1R14B, PARP1, SEPHS1, CDCA4, TEDC2, CCT8, NT5DC2, HROB, DNAAF5, CDC25A, CDC45, TMEM201, RUVBL2,
ABCF2, SHMT2, TRIM28, CSTF2, CCNF, RAD51AP1, PSMD3, CBX2, POM121C, GMPS, MCM3, USP39, SPAG5, LMNB2, SPINDOC, GINS2, TSN, POMGNT2, RACGAP1, KPNB1, PARP2, CHAMP1, POC1A, SMC4, CDC25C,
NACC1, CDK1, MRPL37, PRMT5, SAE1, KHDRBS1, AHCY, SCRN1, POP7, MTHFD1L, EIF3C, ASPNAT, TROAP, PDAP1, VBP1, NPM1, EME1, U2AF2, BOD1, SMARCD1, PSMA7, MCM5, HSPD1, PUS7, ZWINT,
NUDT5, DPH2, MRM3, ZMYND19, NOC2L, HMMR, RNPS1, MKI67, YARS1, SCARB1, CTD-2318O12.1, IPO5, HJURP, DTL, FANCI, YWHAE, DEPDC1B, PLK4, SET, CENPW, IPO9, SNRNP200, EIF4A1, PBK, GAL,
NUP93, UBE2S, DBIL5P, ELAC2, HOXC9, POM121, SMYD5, SRM, PGAM1, PKMYT1, MDC1, PRR11, ENO1, HOXC8, ILF3, PRPF4, XPO5, PMPCA, SGO2, DHX37, GINS1, CNOT9, SUPT16H, LARP1, SERBP1,
GART, TICRR, WBP11, MRPL58, RFWD3, NCAPD3, UBFD1, RRP1B, TSSK5P, MRPL49, CKAP5, PSMB7, CCT3, HMGB1, COPS3, ZNF367, CCT2, SLBP, DTYMK, KMT5A, ERCC6L, FBL, MYBBP1A, MIS18A, RCC1,
BNIP3P11, MCM10, SLC3A2, NAP1L4, HMGB2, TNPO2, YTHDF1, MRM2, FUBP3, LDHB, MRPS2, CDR2L, CCT6A, TSR1, BYSL, BUB1B, HCFC1, EZH2, DDX1, POLR3H, TEX30, BOP1, CDC7, XRCC5, CDC25B
